# other organism part

Organism: Homo sapiens
Source: Harmonizome dataset COMPARTMENTS Text-mining Protein Localization Evidence Scores
Set type: cellular component
Association: protein-cellular component associations from automated text-mining of biomedical literature
Measurement: association by text-mining

Any constituent part of a secondary organism with which the first organism is interacting. (Gene Ontology, GO_0044217)

Genes (716):
NSF, PRF1, STX4, ERVW-1, STX1A, VAPA, SNAP23, NAPA, PLA2G1B, SYT1, STX3, STXBP1, STX6, YKT6, CD4, VAMP2, VAMP3, STX5, VAMP5, VAMP1, CCR5, CHM, STXBP3, C9, HAS1,
STX2, STX16, GDI2, NRXN1, GNLY, ADSL, ADGRL2, GYPC, RAB3A, ABCB6, PLA2G2A, STX1B, USO1, VTI1B, SYT3, EXOC7, GABARAPL2, NECTIN2, RAB1B, SNAP29, LBP, VAMP8, TRAPPC9, TRAPPC6A, RAB1A,
GOSR1, DXO, GZMB, SEC13, C7, BET1, CDSN, ANTXR2, DNAH3, TNFRSF14, CD46, SEC24B, GOSR2, ST8SIA2, CAMP, TMF1, CPVL, UNC13B, C1orf167, STXBP4, RAB3D, RAB25, STX10, NECTIN1, CPLX1,
MREG, DOC2B, VAMP4, DEFA1B, CTSA, GZMA, DEFA1, ADGRL3, AASS, VCPIP1, ARL8B, STX8, COG6, AFG2A, APLF, USE1, ARHGDIA, MMP17, PTPN21, TRAPPC2, ABI1, DNAH8, INS, ST6GAL2, NLE1,
PLLP, KIF1C, PIGY, OTP, VPS53, ANXA2, RAB2A, PLEK, ARSL, SSX2IP, RAB5A, INA, NAPG, VPS52, C2, S100A10, VPS8, CD7, BDH2, FURIN, EEA1, EPHA5, LTF, EFNB2, ITGAM,
ARSD, BPI, CAVIN2, FASLG, STX11, PLA2G10, SNX4, MBOAT2, VPS45, SNX6, IL2, GDI1, CD55, STAM2, CLCN6, PITPNA, VPS54, DENND2B, RAP2B, SAR1A, ARF3, MMP16, LTA4H, SH3GL1, NKX6-2,
CD59, STX18, ANP32A, STX17, CYB5A, CYP4V2, SERPINH1, SLC7A5, KIF5B, SCFD1, CHRNA4, CDC42, ARL3, AGPAT2, RAB11A, LGALS7, HRH1, LATS1, ZNF79, PML, SCTR, HBE1, SP100, MX1, IFNA1,
CD81, KRAS, ARPP21, TP53, ATM, ATRIP, MRE11, COLQ, RAF1, APOBEC3G, RIGI, TLR3, RAD50, CXCL10, IRF3, DEFB4A, TAT, HSPA8, TNF, STING1, ACKR1, PRKN, STN1, CCL3, IFNA2,
UNG, CCND3, DAXX, DDB1, CD38, CARTPT, RPA2, STAT1, TLR7, SH2D3A, NUCLEOLIN, GSTA3, GSTA4, GSTA2, GSTA1, PPIA, RNASEL, SH2D3C, BST2, HLA-B, MAVS, DDX19B, CCL5, PSIP1, HLA-A,
TRIM5, IRF7, ACOT1, BCKDHB, DUT, ISG20, HRC, EIF2S1, IL6, IFNB1, GLIS2, CCL2, STAT2, ZNF350, TERT, CCNT1, CD209, SHB, CSF2, ISG15, IL10, TLR9, CD22, IL7R, SAMHD1,
ATP5F1E, HLA-C, OAS1, CUL5, CDK4, ANTXR1, GH2, SLC16A2, IL1B, TDG, CD79A, CDK9, POU2F3, DICER1, EFNA5, GLB1, IFIT1, IFIT2, USP18, CXCR3, CD27, CFI, SOS1, CCR7, IFNL3,
MYD88, DNAJB1, TNFSF10, ANPEP, FOXP3, CCL4, ITGAL, TICAM2, CXCL8, TLR2, CDA, ICAM1, HCK, ST6GAL1, CD40LG, CFB, RBMS1, IRF1, HCFC1, HLA-E, TNKS2, CD69, CD3D, IFT122, FHL2,
HCN2, IFITM3, NFKBIA, NTSR1, PDGFB, AKT1, APOBEC3D, PGM3, CDK2, CXCR4, PPP1R15A, CCL4L2, RRAS, IL24, CCL13, ARSB, CCL4L1, CD86, FKBP9, IFNAR2, HBZ, FKBP6, FKBP7, CASP3, CTLA4,
FKBP3, CREB1, IFITM1, CD276, IFNA17, IL4, PTBP1, ACBD3, PVR, TLR4, ST14, F2, KIR3DL1, PCBP2, ATG5, CD40, PLP2, PTAFR, SRC, ICAM3, IL18, FAM111A, BEAN1, BECN1, SIX3,
TBK1, TLR8, AGO2, CXCL9, CD34, CD80, NADK, SIL1, GOT1, SMARCA5, LCK, JUN, IL15, IFNAR1, FKBP10, DHX58, FKBP5, FKBP2, XPO1, ILF3, SRSF1, CENPV, ZCCHC7, DDB2, TNKS,
CTRL, IFNA21, F10, KNTC1, IRF9, RNASEH2A, IL1A, SH3BP5, CCR2, MMP11, IFIT3, IDO1, PTGS2, CREBBP, PPIG, MSH3, TMPO, IL7, ALB, SYN1, MSH2, KLRC1, TRIM22, SOCS3, GOT2,
CD68, HSPA4, CCR3, C1QTNF12, POLR3GL, ATAD2, WASH7P, WASH6P, STAT3, WASHC1, IL17A, IFNL2, CXADR, IFI35, TSPO, TRAF6, B3GAT1, GPR15, RCOR1, CXCR2, RAG2, KIR2DL2, EEF1AKMT2, ANKRD30A, ZNF134,
TBC1D22B, TOR3A, NXF1, ZNF17, ACE2, BAX, EIF4G1, CLEC4M, MOV10, CDKN1A, MTOR, ELOC, LIG4, TCF3, RELA, PPBPP1, USH2A, WARS1, TGFB1, IFI16, PASD1, HSP90AA1, ZNF35, METTL9, TAX1BP1,
LGALS4, PSMD4, PCNA, TNFRSF1A, RALA, IL18BP, EIF4EBP1, PABPC1, BCHE, RTRAF, PALS2, B2M, MED11, SLC5A5, TRIM25, PTPN2, OSBP, RAD9A, KLRD1, BATF, C1QBP, DDX6, CASP8, G3BP1, CD83,
RXRA, IFNL1, HDAC1, LAMP1, H2AX, PIP, CCR6, IFIT1B, SLPI, CBLL1, TSG101, TYK2, CD19, CPSF1, FASN, IL2RA, AGFG1, CXCL1, ITGA2B, KPNA2, HEXIM1, NELFCD, TNPO3, NFIC, ERN1,
RNF26, TOPBP1, BCL2L1, KPNA5, DEFB1, PELI1, MRPL1, LTA, NOS2, UNC93B1, TMEM11, CUL2, MIR223, ATF5, RIPK1, RAD51, NLRX1, SP1, JAK1, TRAF3, NFIA, BIRC5, CHEK1, FKBP4, ELOB,
ACTG1, FKBP8, UBP1, CDKN2A, UPRT, IL12RB1, MDK, TYMS, COPS6, LMNA, CDK1, RAB18, MGAM, CD52, ZNF175, PDZK1IP1, LAMTOR5, CXCL2, ANP32B, PILRA, HNF1A, CCL22, HNRNPM, NCAM1, SHE,
REXO2, KDM1A, TRIM62, DDX5, AP1M2, APOBEC3B, CXCR5, IL22, AP2M1, RFC1, PTPA, PPP2R3C, ANXA5, CA4, HNRNPUL1, AGO1, KAT2B, TAOK3, LGALS9, TXN, APOBEC3H, USP7, MSH6, KIR3DL2, CAMKV,
LIG1, CCR1, EIF4E, CD74, KHSRP, CDT1, IFNG, NFIX, FAIM, PPP1CA, PID1, TBC1D22A, XRCC6, CD160, SCARB1, SRY, LIG3, TOP2B, RETREG1, PI4KB, ABHD2, IL23A, EIF2AK2, TNFRSF1B, IGHV3-30,
TRIM15, ATF6, AHCY, NPHS1, C11orf40, CDK6, TRIM56, CARD17P, MANEA, KLRK1, PRAMEF20, XBP1, EIF2AK4, PCBP1, REV3L, DTYMK, DDX3X, RMND5A, PDE6D, YY1, ZCRB1, TIA1, NDRG3, HNRNPC, RAD51D,
TBX21, ATRX, APOBEC3C, ZBED1, NAIF1, MDM2, DDA1, PRMT6, FGL2, APOBEC4, CIITA, BMAL1, SLC10A3, CCL21, PAK2, MAP3K2, CCL19, CLEC4C, KLK10, RBPJ, ZNF185, NMT2, ADA, PPIB, OASL,
ANOS1, MANEAL, ZNF165, SQSTM1, TNK1, MED27, MX2, SFTPD, CWC15, CCNB1, NUPR1, DNTT, XPO5, MAPK8, HNRNPDL, HDAC9, PI4KA, SIGLEC7, CASP7, PPP6R1, PDLIM7, ASCC3, EP400, RAD52, MRAP,
CXXC5, CCL8, TMC6, DDX56, SAV1, MKNK1, POLA1, HNRNPK, IFNA8, DDX1, CR1, DCAF1, LILRB1, LSM1, SERPINA4, CCL7, TRIM69, CD70, CD1D, PDLIM5, PPP6R3, ZHX2, NRBP1, SZRD1, DCT,
CXCL12, PDCD1, NAGS, S100A8, UBXN1, RP9, NFIB, GPR183, EGFR, TLR10, CCND1, IL3, CISH, CXCL11, MYBL2, REL
